tonsil
Homo sapiens, Harmonizome dataset TISSUES Curated Tissue Protein Expression Evidence Scores

The human palatine tonsils and the nasopharyngeal tonsil are lymphoepithelial tissues located in strategic areas of the oropharynx and nasopharynx, although most commonly, the term tonsils refers to the palatine tonsils that can be seen in the back of the throat. (BRENDA Tissue and Enzyme Source Ontology, BTO_0001387)

Set type: tissue
Association: protein-tissue associations by integrating evidence from manual literature curation
Measurement: association by literature curation

Genes (39):
ARHGDIA ATF6B BPIFB6 CD19 CD22 CD74 CD79A CD83 CHRNA10 CHST4 CMTM8 CYSLTR1 DEFB103A DEFB103B DNAJB11 FCRL1 FCRL2 FCRL4 FCRL6 FCRLA FDCSP FYB1 FYN KLHL5 LRRC41
MAN2C1 MAP4K2 PAPSS1 PRELID1 PTPRF RBM38 RPL11 SELL SH3BP2 SPARCL1 SYK TNFSF12 VEGFB WIPF1
